# Vascular progenitor cell, Embryonic Kidney

Organism: Homo sapiens
Source: CellMarker 2.0
Tissue: Embryonic Kidney
Condition: normal

Marker genes (1):
- KDR (kinase insert domain receptor): experiment (PMID 31303547)

Cell Ontology: CL:0000115
Papers: Generation of Human PSC-Derived Kidney Organoids with Patterned Nephron Segments and a De Novo Vascular Network. Cell stem cell 2019 (PMID 31303547)
